Organism: Homo sapiens
Source: Harmonizome dataset DisGeNET Gene-Disease Associations
Set type: disease
Association: gene-disease associations curated from genetic association studies
Measurement: genetic association by data aggregation from genome-wide association and other genetic association studies

Genes (120):
- TNF (tumor necrosis factor)
- RAG2 (recombination activating 2)
- RBFOX1 (RNA binding fox-1 homolog 1)
- GRAP2 (GRB2 related adaptor protein 2)
- IL4 (interleukin 4)
- ALDH1A1 (aldehyde dehydrogenase 1 family member A1)
- MYDGF (myeloid derived growth factor)
- IL2RA (interleukin 2 receptor subunit alpha)
- EMSY (EMSY transcriptional repressor, BRCA2 interacting)
- IGF2 (insulin like growth factor 2)
- AIMP2 (aminoacyl tRNA synthetase complex interacting multifunctional protein 2)
- AHSA1 (activator of HSP90 ATPase activity 1)
- FOXP3 (forkhead box P3)
- MAPK1 (mitogen-activated protein kinase 1)
- AOC1 (amine oxidase copper containing 1)
- BCL2L12 (BCL2 like 12)
- ZNF652 (zinc finger protein 652)
- LOC102723971 (lipocalin 1-like)
- TNFRSF1B (TNF receptor superfamily member 1B)
- FCGR2B (Fc gamma receptor IIb)
- IL6 (interleukin 6)
- SPHK1 (sphingosine kinase 1)
- HCLS1 (hematopoietic cell-specific Lyn substrate 1)
- IL17A (interleukin 17A)
- POLDIP2 (DNA polymerase delta interacting protein 2)
- GSTT1 (glutathione S-transferase theta 1)
- TLR4 (toll like receptor 4)
- SIGLEC7 (sialic acid binding Ig like lectin 7)
- TGFB2 (transforming growth factor beta 2)
- SPINK5 (serine peptidase inhibitor Kazal type 5)
- BCR (BCR activator of RhoGEF and GTPase)
- SPHK2 (sphingosine kinase 2)
- IL22 (interleukin 22)
- LRRC32 (leucine rich repeat containing 32)
- IL25 (interleukin 25)
- VEGFA (vascular endothelial growth factor A)
- ADIPOQ (adiponectin, C1Q and collagen domain containing)
- TCF3 (transcription factor 3)
- TLR9 (toll like receptor 9)
- CCR9 (C-C motif chemokine receptor 9)
- CD14 (CD14 molecule)
- CNGB1 (cyclic nucleotide gated channel subunit beta 1)
- NAT2 (N-acetyltransferase 2)
- SLC52A1 (solute carrier family 52 member 1)
- IL2 (interleukin 2)
- DLL1 (delta like canonical Notch ligand 1)
- TLR2 (toll like receptor 2)
- IL19 (interleukin 19)
- MILR1 (mast cell immunoglobulin like receptor 1)
- NR1I2 (nuclear receptor subfamily 1 group I member 2)
- F2RL1 (F2R like trypsin receptor 1)
- PSIP1 (PC4 and SRSF1 interacting protein 1)
- IL21 (interleukin 21)
- GSTK1 (glutathione S-transferase kappa 1)
- LEP (leptin)
- IL33 (interleukin 33)
- FCER2 (Fc epsilon receptor II)
- TPSD1 (tryptase delta 1)
- TIMD4 (T cell immunoglobulin and mucin domain containing 4)
- STAT6 (signal transducer and activator of transcription 6)
- CMA1 (chymase 1)
- PRSS55 (serine protease 55)
- AHR (aryl hydrocarbon receptor)
- GOLPH3 (golgi phosphoprotein 3)
- ISG20 (interferon stimulated exonuclease gene 20)
- HAVCR2 (hepatitis A virus cellular receptor 2)
- MS4A2 (membrane spanning 4-domains A2)
- IQCE (IQ motif containing E)
- IL18 (interleukin 18)
- TLR7 (toll like receptor 7)
- THBS1 (thrombospondin 1)
- TWIST1 (twist family bHLH transcription factor 1)
- MPL (MPL proto-oncogene, thrombopoietin receptor)
- EHF (ETS homologous factor)
- C5 (complement C5)
- IL2RB (interleukin 2 receptor subunit beta)
- TSPO (translocator protein)
- TLR3 (toll like receptor 3)
- EXOC4 (exocyst complex component 4)
- GC (GC vitamin D binding protein)
- FLG (filaggrin)
- HDAC11 (histone deacetylase 11)
- C5AR1 (complement C5a receptor 1)
- CTNNA3 (catenin alpha 3)
- PFAS (phosphoribosylformylglycinamidine synthase)
- IL5 (interleukin 5)
- IFNA1 (interferon alpha 1)
- RNF19A (ring finger protein 19A, RBR E3 ubiquitin protein ligase)
- CCL7 (C-C motif chemokine ligand 7)
- GLA (galactosidase alpha)
- SLCO6A1 (solute carrier organic anion transporter family member 6A1)
- MTOR (mechanistic target of rapamycin kinase)
- GSTM1 (glutathione S-transferase mu 1)
- LGALS1 (galectin 1)
- TGFB1 (transforming growth factor beta 1)
- AICDA (activation induced cytidine deaminase)
- IL12RB2 (interleukin 12 receptor subunit beta 2)
- NLRP3 (NLR family pyrin domain containing 3)
- IL10 (interleukin 10)
- KHSRP (KH-type splicing regulatory protein)
- ADGB (androglobin)
- IFNA13 (interferon alpha 13)
- SPZ1 (spermatogenic leucine zipper 1)
- VIP (vasoactive intestinal peptide)
- IL13 (interleukin 13)
- CRISP2 (cysteine rich secretory protein 2)
- DOCK8 (dedicator of cytokinesis 8)
- TPT1 (tumor protein, translationally-controlled 1)
- CUX1 (cut like homeobox 1)
- CHRM3 (cholinergic receptor muscarinic 3)
- SCP2 (sterol carrier protein 2)
- TSLP (thymic stromal lymphopoietin)
- CRK (CRK proto-oncogene, adaptor protein)
- IL3 (interleukin 3)
- IL9 (interleukin 9)
- MOS (MOS proto-oncogene, serine/threonine kinase)
- IFNG (interferon gamma)
- FLII (FLII actin remodeling protein)
- ALCAM (activated leukocyte cell adhesion molecule)
- MAPK14 (mitogen-activated protein kinase 14)

Gene list: Ige-Mediated Food Allergy
Link: https://www.disgenet.org/browser/0/1/0/C4554344
